# LINC00400 (long independently transcribed non-coding RNA 400)

Organism: Homo sapiens
Source: LncTarD

Positively regulated targets (1):
- RAF1 (Raf-1 proto-oncogene, serine/threonine kinase): Papillary thyroid carcinoma, ceRNA(miR-485-5p), cell proliferation(+);cell migration(+);cell migration(+);cell invasion(+);epithelial to mesenchymal transition(+);tumor growth(+);; PMID 31870440
